Gene list: 19946333-SuppTable1
Species: Homo sapiens
Database: Harmonizome dataset GeneSigDB Published Gene Signatures
Study: PMID:19946333
Link: http://genesigdb.org/genesigdb/signaturedetail.jsp?signatureId=19946333-SuppTable1
Set type: PubMedID
Association: gene-PubMedID associations by PubMedID of publication reporting gene signature
Measurement: association by data aggregation

Genes (15):
BAP1, CAMK2D, DENND5A, GPR107, HLA-F, HMGXB3, IL15, MYH9, RNF115, RUBCN, SESN2, SMTN, SSR1, TBCD, TFE3
